Vinblastine sulfate
Homo sapiens, DSigDB

Evidence: approved drug, PubChem bioassay activity

Targets (45):
- AR (androgen receptor): Ratio Potency (uM) 0.0916208 uM; Ratio Potency (uM) 0.129418 uM; Potency 0.1345 uM; Potency 1.3448 uM
- ATAD5 (ATPase family AAA domain containing 5): Potency 0.266 uM; ATAD5 Potency (uM) 0.390482 uM; Potency 1.1883 uM; ATAD5 Potency (uM) 1.33332 uM
- ATXN2 (ataxin 2): Potency 10.0 uM
- BARD1 (BRCA1 associated RING domain 1)
- BCL2L1 (BCL2 like 1)
- BRCA1 (BRCA1 DNA repair associated)
- CFTR (CF transmembrane conductance regulator)
- CYP19A1 (cytochrome P450 family 19 subfamily A member 1): Potency 21.1317 uM
- ESR1 (estrogen receptor 1): Ratio Potency (uM) 0.848517 uM; ER Potency (uM) 0.980846 uM; Potency 3.3491 uM; Potency 11.9856 uM
- HSPB1 (heat shock protein family B (small) member 1): Ratio Potency (uM) 29.847 uM
- HTR1E (5-hydroxytryptamine receptor 1E)
- IDH1 (isocitrate dehydrogenase (NADP(+)) 1): Potency 0.082 uM
- MCL1 (MCL1 apoptosis regulator, BCL2 family member)
- MDM2 (MDM2 proto-oncogene)
- MDM4 (MDM4 regulator of p53)
- MITF (melanocyte inducing transcription factor)
- NFE2L2 (NFE2 like bZIP transcription factor 2): Ratio Potency (uM) 0.105901 uM
- NR0B1 (nuclear receptor subfamily 0 group B member 1)
- NR1H4 (nuclear receptor subfamily 1 group H member 4)
- NR5A1 (nuclear receptor subfamily 5 group A member 1)
- NR5A2 (nuclear receptor subfamily 5 group A member 2)
- PAX8 (paired box 8): AC50_uM 0.26 uM
- PLA2G3 (phospholipase A2 group III)
- PPARG (peroxisome proliferator activated receptor gamma)
- RELA (RELA proto-oncogene, NF-kB subunit)
- RORA (RAR related orphan receptor A)
- TDP1 (tyrosyl-DNA phosphodiesterase 1): Potency 0.0473 uM; Potency 0.0517 uM; Potency 0.0596 uM; Potency 0.0651 uM
- TLR3 (toll like receptor 3)
- TP53 (tumor protein p53): Ratio Potency (uM) 0.00771674 uM; Ratio Potency (uM) 0.0421632 uM; Potency 0.0422 uM
- TUBA1A (tubulin alpha 1a)
- TUBA1B (tubulin alpha 1b)
- TUBA1C (tubulin alpha 1c)
- TUBA3C (tubulin alpha 3c)
- TUBA3E (tubulin alpha 3e)
- TUBA4A (tubulin alpha 4a)
- TUBB (tubulin beta class I)
- TUBB1 (tubulin beta 1 class VI)
- TUBB2A (tubulin beta 2A class IIa)
- TUBB2B (tubulin beta 2B class IIb)
- TUBB3 (tubulin beta 3 class III)
- TUBB4A (tubulin beta 4A class IVa)
- TUBB4B (tubulin beta 4B class IVb)
- TUBB6 (tubulin beta 6 class V)
- TUBB8 (tubulin beta 8 class VIII)
- VDR (vitamin D receptor)
